Organism: Homo sapiens
Source: Harmonizome dataset DGIdb Drug Targets 2026
Set type: drug
Association: protein-drug associations by data aggregation and curation
Measurement: association by data aggregation

Genes (7):
KCNJ1, KCNJ8, ABCC8, ABCC9, KCNJ11, G6PD, CYP2C19

Gene list: TOLBUTAMIDE
An N-sulfonylurea that consists of 1-butylurea having a tosyl group attached at the 3-position. (Chemical Entities of Biological Interest Ontology, CHEBI_27999)
Link: https://dgidb.org/results?searchType=drug&searchTerms=TOLBUTAMIDE
